Organism: Homo sapiens
Source: ChEA3, GTEx co-expression library
Content: the 300 genes whose expression follows the factor's most closely across GTEx samples

Co-expressed genes (300):
NEUROD1, ZIC1, TIAM1, CHN2, ZIC4, GABRA6, ZIC2, FSTL5, PAX6, EN2, ETV1, CBLN1, GRM1, ZIC5, CA10, DIRAS2, VSX1, KCND2, CNPY1, ADAM22, CRTAM, CAMKK2, AKAIN1, OIP5-AS1, KCNC1,
TMEM266, CAMK4, KCNK9, BARHL2, SYT4, ALS2, NREP, MYT1, GABRD, CBLN3, TMEM178A, ZIC3, GRIK2, NEUROD2, SLC8A2, SRRM4, SHF, SYT2, TRIM67, NPTX1, CLVS2, PRR35, SRRM3, SLC35F4, PPFIA4,
CCDC175, GPR137C, CALN1, GRM4, SCN2A, STXBP5L, UNCX, NRXN2, RELN, MTCL1, CACNA1A, ENO2, MMP24, SH3GL2, BARHL1, MIR124-1HG, PAK5, LINC02054, MEGF11, NRXN3, AMER3, RIT2, PCDHGC4, TMEM145, RBFOX3,
LINC02010, RIMS1, PKIB, XKR7, ATP6V1G2, KCNA1, MTCL2, ELAVL3, PCDHA8, KCTD2, CKMT1B, GACAT2, SLC6A7, TLX3, RNF112, CCDC177, SNAP25, ZFYVE28, DISP2, CDH22, ADAM11, ZNF702P, STRC, GRIA4, GRIN2C,
CHD7, MICAL2, ZNF521, TFAP2E, PSD3, PCLO, GALNT9, TMEM132E, PHEX-AS1, ANK3, TRIM9, TMC2, TUBB4A, SPTBN4, CACNG2, DGCR5, MAB21L1, UBAP1L, POLB, WSCD2, FGF17, BRICD5, STXBP1, OR1F1, PRRT2,
IGLON5, GLCE, PCDHA5, PKD1, ZP2, KCNAB3, KCNJ3, PLK5, SHISA8, GPR158, FGF3, RAB37, ZNF30, GABRB2, TRIM3, CDH18, VAX2, TMEM151B, ABCG4, OTX2, POLR3F, PTPRR, IGSF21, SRGAP3, HPCAL1,
KIAA0513, GPR83, DAB2IP, CNKSR2, VWC2, PPIP5K1, FAM131C, OPCML, FAT2, MCF2L, ABLIM1, SLC12A5, ACAP3, CARMIL3, CCNP, PPM1H, CADPS2, CPLX2, RGS11, ZNF382, RASGEF1C, LZTS3, PVALEF, LINC00304, KRTAP5-AS1,
CACNB4, TDRKH-AS1, KLHL3, VPS53, MADD, FGF9, RTN4R, KIAA0087, ATP2B2, MDGA1, SYNGR1, KCTD8, SAMD14, PCDHA11, HTR5A, LCN8, ADD2, NMNAT2, RHBDL1, UNC80, RAB3IP, CLK4, CNTN6, STX1B, RPAP2,
CAMK2B, RAB26, FAM131B, SPHKAP, RASGRF1, CDH10, CERS5, NDRG3, PURG, CADM3, KCNK1, PAXIP1, SPOCK1, TRPM3, IQSEC3, TRIM46, GAS7, PRKCZ-AS1, C20orf204, LINC02693, SCRT2, SNAP91, PWAR6, BTBD3, NPFFR1,
KLC2, YPEL4, FAM241B, CDH15, CXXC5, GALNT13, DNM3, PISD, SBK1, KCNT1, TNFRSF25, MAPK8IP3, SKOR1, LINC02552, ADAM20P1, MAGEE2, MAST1, KLC1, LINC01772, LRRC74BNL, MORN1, BEND6, TLE2, IGDCC3, BSN,
CRTC1, B4GALNT1, NHLH2, EPB41, SLC22A31, GPR162, SYT9, PTPN4, SS18L1, TRIM11, ARK2C, CELSR3, SPTAN1, UBASH3B, GOLGA7B, C14orf132, PPP2R5B, FBXO44, RIPPLY2, HECTD4, CACNA1B, CPLX4, SV2B, TRMT9B, RUFY2,
PDZD7, CROCCP3, DAB1, SPOCK2, ZNF157, FGF20, BRSK2, ADAMTS18, GRIPAP1, TMEM229B, VN1R1, PLEKHD1, KCTD6, ARFGEF3, NDRG4, C2CD5, NDUFA6-DT, GRID2, NTM, STMN2, GRAMD1B, STRCP1, LINC02110, PCBP4, STARD4-AS1

Transcription factor: ZBTB18 (zinc finger and BTB domain containing 18)
